# TAF1 (TATA-box binding protein associated factor 1) (part 4 of 5)

Organism: Homo sapiens
Source: TFLink, small- and large-scale evidence

Targets, continued:
COL11A1, AMIGO1, ARHGEF40, CHCHD2, CAPN15, TFB2M, EMILIN1, BRWD1, DUS2, CHRNB2, NCOA6, TFE3, PTBP1, DUSP21, STX2, LAMTOR2, RASGRP3, NPEPL1, ZC3H12D, RNASEK-C17orf49, CXXC5, ASTL, SIM1, SHMT1, IREB2,
C5AR2, ZNF443, TM9SF4, LSM14A, TNFRSF10A, KHSRP, MARCHF5, ANXA11, DPY19L3, ANXA2R, SCAI, TMA16, TICAM1, ANAPC4, COA3, NYAP1, SLCO1B1, C6orf132, TLN2, YIPF2, ZNF84, ERLN, TM4SF1, MRPL3, GRIK5,
COQ3, ZNF18, CIMIP6, ZFP2, GPS1, TBC1D4, VEGFA, APOOL, TRPT1, FAM161B, ASPSCR1, PDCD6, KCNG1, POLR2L, FDFT1, KCNB2, FNBP1L, RPS21, FBXL9P, B4GALT1, TIGD2, CYP20A1, ZNF700, TMEM94, TRMT61B,
ASIC3, SRP68, SLC25A40, SLC25A48, CHN1, DENND4B, ARVCF, TOP3A, PTPRF, SGSM2, PTK2, NIBAN1, RHCG, MTFR1, GSDMC, FAM120B, LYSMD3, LIMD2, CDC23, ACP1, LTAP1, SGK1, ZNF527, FHL1, GPRIN2,
NFKBIE, SLC38A8, LETMD1, SNRNP25, POU2F1, EMC1, ABCD2, MTMR6, UTS2B, RNF10, MBTPS2, MAPK11, MMACHC, CNOT6, YRDC, PDE7B, SETD2, SWSAP1, LPCAT2, C1orf210, MYBPC1, IGFBPL1, CLDN4, TSPAN18, SYN1,
COXFA4L2, HSD11B1L, PCYT1A, ZBTB21, GTF2H2C, MILR1, HEY2, HNF1A, NR2F2, ZNF517, SFXN1, SLC25A44, C8B, PCDHA4, FOXJ2, CYTH4, BOLL, WLS, WDR27, COA6, C8orf76, C8orf33, RIN1, RCL1, MAPK6,
GTSE1, CDC40, GPALPP1, CIITA, FZD5, INTS10, TXNIP, TCEAL3, YPEL1, PTGIS, GGA2, SPAG8, CAP1, H1-4, TATDN3, DAB2IP, TM2D2, RNF128, CST11, CACTIN, NHP2, CCNO, ZNG1E, GLIS3, RPL11,
SF3A2, SPSB4, NPRL2, CREB3L3, MEIOSIN, CENPL, STK25, UBR1, KIF1C, YTHDC1, SERPINA3, BMERB1, DGKI, SERPINB5, CHERP, HIVEP3, LENG8, GFPT2, LRRC61, RPS17, KAT6A, TBC1D12, IGHJ4, KCNK1, KAZN,
AMPD2, RELL2, ASAP2, AXL, PTK2B, IFI35, PPFIBP2, UGT1A9, PRIMA1, HOXD10, GAN, TBC1D22A, ZNF765, SEPHS1, C8orf58, CDC25A, ASAP1, DNM3, OTOP2, CFAP263, TSSK3, BAZ1B, PIAS2, MROH6, UBE2L6,
MYBBP1A, MCTP1, KRT10-AS1, PODXL2, NDOR1, HEXB, IL17RD, RRAD, STX11, ZNF232, EIF3D, IFT88, ICAM4, TTLL6, VWDE, CMTM8, BICRAL, ATOH1, FAABTP, IFTAP, PCDHB3, SLAIN2, TAF3, RNF215, CHM,
DGAT2, ZNF286A, RTN4RL2, TMOD1, ZKSCAN8, DENND6B, EHBP1L1, SNX32, IKZF3, BRF1, CAMK4, S100A6, ZNF623, TRBV30, GPRC5B, SPACDR, SPEN, PKIA, EXD2, RNF6, LAPTM4B, COA1, FBXO4, SALL3, KIR3DX1,
CD80, AMT, MAPKAPK2, CDC45, TMED1, FBXL12, ELOC, FAM156A, PFDN5, SHISA3, MISFA, NKAPD1, KCNJ8, MAN2B2, UAP1L1, EAF2, ATRX, SPRY2, SFT2D3, TCF7, PIGX, CDKL3, DBH, RPL30, TESMIN,
ELMO2, TRIB1, PXMP4, OASL, ZNF747, PPP2R5D, RABEP2, KRTAP5-5, CASP9, UFL1, EEF1AKMT3, TP53INP1, ATM, ZNF248, SRF, CA12, SH3BGRL3, RAB10, CGGBP1, F3, DDX25, S1PR5, DNAAF6, NOC2L, PARPBP,
ZNF135, PLPP2, CDK10, CBR1, PLA2G15, CTSS, TMEM229B, LIPC, SPART, SKI, SLC15A1, TFCP2, YBX3, IL24, MDH2, LIMK1, CNGA4, DET1, THAP4, NOSTRIN, FOXF1, ZNF589, NALF1, RAB39A, TRIM50,
MRPL51, ARHGAP11B, SNAPC2, TOP3B, ITGA6, SAXO6, GATD3B, PITX2, CRAMP1, LEFTY1, TUSC2, RALY, ATP2A1, PIP5KL1, MYZAP, HS3ST3A1, PALS2, BCL11B, EFNA2, IRF8, STARD3, TMEM107, TRIP13, PTDSS1, SPTBN5,
SNCB, ATAD2, ETV2, EVA1B, SIRT4, SCAF4, OTOG, NDUFS1, ARSJ, MRTO4, VAV2, ABHD4, CIB1, MRPS34, FABP5, MTBP, DBN1, TEX261, EFCAB5, DHX38, SLC26A11, LCP1, SWT1, SLC15A3, SEC24A,
ISG20L2, MINDY1, SMIM10L1, TLNRD1, GSTO2, SLC31A2, PHF2, CFAP251, VCAM1, RNF112, ZNF524, EIF6, VSTM5, KIFC1, CBX4, EOLA1, GPR75, CCDC157, FSIP1, ATXN7L1, TMEM54, RTRAF, LRRC27, SOST, TMEM9B,
FECH, RNF145, TRIM37, GTF3A, INIP, ABHD10, ST13, MTARC1, MAGED1, POLR2J, DMTN, EXTL1, TCAF2C, UBQLN1, CCDC86, RPL39L, RILPL2, EPRS1, ATP5IF1, TNFAIP6, SLC51A, MAGEE1, ABTB1, PGAM1, RBM12,
IFT80, FUT9, PCDHGB1, VAPA, MTUS1, GSDMA, FABP7, DYNC2I2, LINC03040, CXXC4, ATP12A, SERTAD3, SOX3, ERGIC2, VAV1, HRAS, ISCA2, LMTK1, ADGRG5, NAPA, C5orf34, SLC38A5, PLK1, H1-3, CCDC88B,
GPRASP3, UBE2M, OTUD7A, RPAIN, FERMT1, RSPH14, KCNAB2, SHLD3, STK4, TCP10L, FLNA, SLC66A2, PARD3B, FPGT, CNPY2, IGKJ3, ZNF492, TIMM50, UPP1, FAM185A, NSUN2, STAT3, DLG1, NDUFC2-KCTD14, LSM5,
CTSA, NSG1, GP1BB, SGSH, TRABD2B, THNSL1, ZNF48, CEACAM1, DSCAML1, NMRAL1, PCDHA12, IRF9, REEP5, LTA, PTCH2, MCOLN2, GATAD2A, BBS5, SLC41A1, ATP2B1, ZNF564, NKRF, ZNF484, IVL, ZKSCAN4,
HYLS1, RALGPS2, KIF14, ATP5MF, NPHP3, GALNT10, ELOVL5, IL12RB2, ZHX1-C8orf76, DOCK9, CAMK2G, CD22, MRPL24, MAP3K7, HAGHL, CUL7, SLC37A2, SHTN1, ACBD5, SPRED3, MOCS3, TRAJ31, MESD, CEP68, WFS1,
GDAP1L1, IFT54, PDGFRB, MTSS2, TBC1D25, TMF1, CILK1, THBS3, DGCR2, SPPL2A, ZNF395, PLXND1, PKHD1L1, C6orf15, AGMO, TMEM59, RANBP6, TRAJ50, ENOPH1, ARHGAP12, PNCK, FBXW7, REST, ZNF738, COPS9,
MAPK15, SOS1, NHLRC1, CAVIN3, UACA, SNX33, NWD1, MMS19, BHLHE22, DPP6, TMEM256, CLDN6, RAB5B, MIA-RAB4B, NTMT1, NFATC2, LMLN, UBXN2B, ICA1, SV2C, SLC25A3, TTC27, TBCD, SIAH2, PPP1R13L,
FBXL4, TRAV8-6, CYB561D2, VASH1, IL2RB, IRGQ, EIF2B5, TMEM132A, FAM120C, ST6GAL2, TSHZ2, ALKBH1, TMCO4, SLC27A4, SPAG9, IQANK1, MTHFS, CREBZF, TRIM34, ARL6, FN1, ADCK2, LYPD1, CREB3L4, CCM2,
GDPD5, CCDC146, NBDY, IGFBP2, TMEM201, ARL11, PDZD2, ATP6V1C2, SNX21, CDCP2, PCDH11Y, FOXB2, CDK5RAP2, MAP1A, AMACR, SYCE2, OBI1, ZNF85, PALM2AKAP2, CSNK1G2, TTC3, NAV1, MASP2, ADNP, THOC7,
PRKAB2, UBE2V2, VWA3A, CALCR, IKZF2, TMEM126B, POLR2J3, RNF149, RDM1, CRX, NAV2, NIP7, GOLGA2, DMXL1, RSL1D1, RPIA, NHEJ1, COPRS, TMBIM6, UNC13A, GPATCH2L, VWA8, TMEM143, ORMDL2, SON,
ZPLD1, COA8, HES1, MORC3, RPS6KA5, FGD3, MEGF10, SLU7, TBC1D8, DEPDC7, LMBRD2, CALD1, SPC25, DNAH6, PANK3, KIF26B, UBE2D2, ATP1A1, IL4R, YIPF3, CCN2, BID, FBXO17, DUT, CR2,
CDH11, DNAJC11, FAHD1, BRK1, ST6GALNAC3, POLR3H, SRSF12, ZNF329, SDR42E1, GPC6, ATN1, ATP6V1E1, CXCL6, CENPI, BDH1, B3GALT4, RELCH, GLOD4, GALNT3, FTSJ1, SORD, CYB561, AKAP12, C18orf32, RALB,
DNAH7, CRK, LAX1, PDPK1, COPZ1, CDH22, MSH2, RHCE, MED29, NPTX1, SMUG1, CCKBR, C5orf24, TIMELESS, PHETA2, CCDC3, ZNF227, HDGFL3, MID2, C19orf38, CHCHD5, COBL, IL23R, MTMR11, HACD2,
BEND7, VWC2L, FBXO10, PNPLA2, SORCS1, TDRD12, NBR1, TFDP1, RDH10, NT5E, ZNF362, CLTC, TRMT11, CSDC2, ACAD8, WBP1L, SMIM41, PCDHB14, TMEM221, ZNF678, RAP1GAP, RGN, ESR2, NDUFB9, SDC3,
CEP170B, BEX3, RIMKLA, ZNF717, WBP11, ATP9A, CITED2, CENPV, IVD, CEP20, BAIAP2, DCLRE1C, LZIC, SULT1C4, POLD4, MMUT, DENND4C, JTB, INHBA, SPTSSA, PPP3CB, RCOR3, ZNF721, RNGTT, BEST3,
NBPF14, RALGAPA2, KHDRBS2, HMBOX1, RLN2, MMP11, TTC16, LRATD1, ISY1, ZNF432, PPCDC, RREB1, OSGIN2, RAD51AP2, ARL13B, IL12A, LRRIQ3, ZNF711, ZNF646, HLA-DMB, SLC71A1, PEF1, GCFC2, PLEKHB1, IFT70B,
RLIM, PRKAR1B, IGFN1, PRMT9, CSNK2B, TAS2R14, STARD3NL, FAM218A, FAM149B1, METTL9, ZRANB3, PSORS1C2, PER3, GYPE, USP15, JRK, MFN2, DNAJC10, ZNF513, ABHD17C, LGALS9, PTK7, CCNE2, ZNF813, TBL3,
PCSK6, FOXG1, COL4A1, TIPE2, RAB3IP, TRPM7, TMEM14B, CXCL16, SEC11C, EIF4G2, VPS9D1, CAMTA1, CDCA2, DLG3, PPP6R2, ATRIP, C9orf72, ZNF474, HSPA5, VPS26A, KLHDC7A, NBPF19, UFD1, SAR1B, LHFPL3,
EXOC1L, MYADM, PEX5L, TAC3, CDCA7, REXO2, PPP1R27, RRM1, DLGAP3, AP4E1, AEBP2, GNB5, CDCA5, MLLT1, TBCB, SLC35D3, FANCC, VPS4A, ZNF33B, CFAP126, PDCD1LG2, NCBP3, DLL3, SOCS4, RAI2,
SMC3, TUSC3, IQSEC2, PCDH18, HSPH1, GTF2A1, ARHGEF11, HEATR4, PACRGL, NR5A2, TM9SF2, CLIP2, OPHN1, HID1, TPM2, GLB1, SIX3, BZW2, DGUOK, CTCFL, SYCP2, PRPSAP2, RPP25L, DTL, MST1R,
NEUROD4, ITPA, C1S, CCRL2, CENPX, KIAA2013, ZC3HAV1L, GJC1, H2AZ2, RNF185, LAD1, FH, CSTF3, CDC42EP3, PON2, CHRD, CLDN12, ATF6, FAM53B, NDUFB6, RANBP1, RPL7L1, TMEM213, RPS23, TTR,
NOP56, XPO4, JPH4, SOD1, PHACTR4, PPP2R1B, RTCA, ZNF37A, TAGLN2, CCNYL1, CDCP1, TNNT1, MAP3K20, RNF151, GAD2, POLR2F, ITPR2, NPRL3, EPHA3, GPAT3, SLFN5, NDST4, SHBG, CGN, PLXNA2,
TEX2, AP1G1, PRSS50, SLC16A14, CDC5L, CCNI2, ASB13, C1orf87, MMP15, YY1, SHOC1, OGDH, ALB, TULP2, SNAP25, ZNF275, RTN4IP1, DLGAP4, ISCA1, TRAPPC1, DYNC1LI2, ERLEC1, AMD1, CTSH, CDCA8,
NCOA2, TGFBR3, HMGCR, GPR65, SLC28A1, MS4A14, CAV1, PDCD4, RLIG1, SUMO2, FAM151B, SLC7A9, ITGA5, TUBA1A, KBTBD4, HOOK2, IFITM2, IL1RAP, PAFAH1B1, CYFIP2, FSTL3, GOT1, ARL2BP, IFFO1, CYB5R2,
ALG1, SUPT5H, KEAP1, MADCAM1, POLR2D, FRMD3, ALDH8A1, TSPO, ARNT2, PRAME, PLXNA3, DECR2, GAL, SATB2, HSPBAP1, AIMP1, ATL3, METTL1, TMEM168, GPR153, ABTB2, MLXIP, SPRY3, PSME4, FOXO3,
ADGRG3, SOCS1, APBB3, DUSP15, EXT2, LHFPL2, TRPS1, SPRYD3, TOGARAM2, LRRC41, IFT20, CMTR1, SEPSECS, SFN, EMC3, SNX29, CEP70, GC, FAM204A, FBXO39, RAB2A, CUL4A, SLC15A2, AXIN1, IGHJ3,
EIF4E2, IDUA, ZFP91-CNTF, TPRA1, PPP1CB, IL19, RNF115, EIF3I, CEP43, ATP11A, SHISAL2A, YWHAB, FAM168A, IRS2, BHMT2, ZNF587, CDH2, CBX8, CACFD1, CCNA1, COL4A5, APPL1, CD164L2, CHRNB4, ZNF100,
POPDC1, BBOX1, GTF3C2, RAF1, ASTN1, PEBP4, CCDC121, NELFCD, FHIP1A, RGL1, VMP1, RALGAPB, NCOR1, LRMDA, POFUT4, TBPL2, ATG16L2, TRAIP, ZNF449, CYP2W1, RPL31, MT1X, HORMAD2, CALCA, EFNA5,
COPS8, AHCY, AMZ2, AQP7, MTERF3, RBFOX1, FILIP1L, ARAP1, MRPL28, RBM45, CHRM3, CPEB1, TM9SF3, METTL16, DNAJB13, GALNT13, HIBADH, ZNF865, PPP3R1, GOLPH3, HCAR3, XTBD1, SLC16A5, SPATA20, SETDB1,
CBX1, BASP1, TXNL4B, ARL4D, NLGN4X, MYCN, DEPDC1B, FIZ1, EPS8, PTPN14, ZNF618, EMID1, GTF2IRD2, DNAI2, RRAGC, MYO1B, CFL2, YTHDF3, CD38, STEEP1, TRIP4, TSSK6, SBNO1, BAZ2B, COG4,
HERC4, ZNHIT3, ANKRD36, HPN, KCNH1, DPF3, TNPO2, CENPN, PMEPA1, CMTM4, INSYN2A, EIF3J, GOLGA1, NDUFS8, GLOD5, THAP6, APCDD1, MLF1, PHYHIPL, FKBP8, ING3, HAND2, PRSS8, CEP350, GFOD2,
PIGK, FAM89B, TRADD, TCL1A, SBK1, CHCHD7, PGM3, IL5, ATP2A3, ACIN1, H2BC1, TAPBP, EIF3A, SEMA4F, LIMA1, DACH1, CDH6, MIR1915HG, TRAF5, CTSL, XPA, SRSF1, KIF23, MRPL12, ILDR1,
B9D2, STOM, GGPS1, NAPG, CNOT7, ABCB9, KNG1, SYN2, ABHD15, TNFRSF1B, KCNB1, XXYLT1, MAP2K2, CPT1C, RPH3AL, IL5RA, MCM3, NRSN2, TIAM2, TET3, ANAPC7, DNMBP, TRPC4, AACS, WDR5B,
ZNF66, FAM20A, CRY1, BRPF1, GFM1, PHGDH, SLC25A6, TFIP11, DUS4L, NCK2, NDRG4, TIGD7, CCDC180, NPAS2, P2RX6, RPL9, TNFRSF12A, ANKHD1, LMAN1L, CCDC85C, DCUN1D3, LRRC75B, SRSF9, PSMB6, MAN1B1,
CFAP418, CNNM4, NUSAP1, PRKAG1, DTX4, ARHGEF2, HOXC11, RPS10-NUDT3, METRN, ATP13A1, GSK3A, CYCS, NCR2, BIK, ADAT3, EIF3H, MSH6, BTN3A2, PPIL2, USH1G, KRABD3, CCL3L1, SLC35B4, PHC1, SQLE,
HNRNPDL, PRPF38B, CPED1, ACACA, GIMAP6, SLA, EPHA1, PM20D2, TACR1, CAPN13, NFIB, SMCHD1, FASTKD5, GASK1B, COPS7A, CENPO, NSMCE1, LPAR4, TNFRSF1A, MAP2, NUP155, SLC25A20, RIMS2, CCBE1, ZSCAN12,
PXYLP1, NTNG2, CARD19, ATAD3B, STK33, CCDC194, EIPR1, RSRC2, GPR84, IGFBP6, ZNF350, CDH18, PIK3C2B, TDP2, LRRC15, NME6, KCNAB3, CS, RUFY3, MFSD8, SH3BP4, LRRC3, NUDT7, SLC4A4, MKRN2,
CCDC88C, ZFYVE16, SLC71A2, CFAP184, TMCC3, PLEKHH1, CDKN3, IL22RA1, DNAJC18, FOXD3, DRC9, SVOP, SIRAL2, JARID2, ZNF788P, DHRS11, KIF17, CASP10, GDF6, LZTFL1, CFAP74, TMCO6, GYG1, FSD1L, HDAC11,
PPP1R36, LY75, ARHGAP29, PPM1E, TUFT1, VMA22, VBP1, USP27X, DCAF8, GLYAT, TMEM39A, TRIM38, ATF2, TMEM117, FZR1, KHNYN, PPP1R37, MOGS, LIPG, DDX54, SEC63, QTRT2, PANK4, CLCNKB, DUSP1,
ZNF611, TRIB2, ZKSCAN5, UBASH3B, COTL1, BCKDHB, GNPNAT1, KCNC2, SMDT1, PDIA5, SLC2A10, RALA, RCBTB1, CCN1, PIGC, SPECC1, PEX12, WIPI2, GOLIM4, MDK, SH3BGRL, BLMH, TCF24, CCDC142, POM121,
PTPRH, STAMBP, SART1, AR, GMPS, ROR1, LRFN2, TMEM14A, IPO13, RNF11, PIGA, NR2C2AP, JADE2, CDC42BPB, ARAF, ASAH2B, FOXL2NB, ZNF404, NDUFAF4, PGRMC1, PSMC4, PAQR6, GPRC5A, FKBP5, TRIM33,
CEP85, ERP44, TRAPPC3, NFAT5, CDH13, C4orf46, DAD1, ZNF239, YAP1, PIGY, PLD1, ARSD, RNF19B, DNAJB2, SNAP29, FCF1, PARP8, TMEM45B, C3orf86P, MRPL58, ENTPD5, SPRYD4, PGGHG, CRISPLD1, CHDH,
DNAJB6, XKR7, NIBAN2, STN1, ERICH1, PLGLB1, GDE1, TM7SF2, CTDSPL, LOC441493, COA4, CDK18, MRPL35, PODXL, TCF19, SEMA6A, CCND2, MYCBPAP, UTF1, PCDHB7, ADH1B, CHI3L2, ST20, APAF1, RNASE8,
ZNF506, ITGB5, SPAST, LYST, ZNF556, CBFA2T3, PALM, RORB, SQOR, KIF16B, SS18, KCTD5, SLC35F1, ZNF148, SLCO3A1, IMPA2, ARL16, CLCN6, TEX10, ABL2, ABCG5, SNAPIN, RPL36A-HNRNPH2, ZNF250, UXS1,
ADA, ALDH2, NR4A1, KLKB1, TRAJ27, MYCBP, POTEF, SFSWAP, KLF1, DLX2, CD27, ACSF3, CD33, NIPA2, RRP1B, SEPTIN10, PRH1, VPS8, TREML2, LIAS, NOC3L, PPP1R3C, STX6, CCDC85B, IGKJ5,
EML6, SREK1, GOLM1, SHOX2, KLHL22, SNAPC3, YIPF1, UPK3BL1, ASIC1, MZT2B, PPWD1, SIGMAR1, COMT, ZNF654, MMP23B, CLDN19, DTD1, ABCC4, PRLHR, KCNK6, SMARCD3, LTV1, TACO1, H2AC4, IRS1,
ARSG, LMBR1, IFNAR1, PRKCB, ACAA2, FAM9B, HIRIP3, CNNM1, ST7, LZTS2, DNTTIP1, CEBPZOS, PTGES3L, ARMCX1, LACTB2, C2orf76, SLC44A3, SNX24, EPHA6, HLA-C, ADAMTS10, ADPRM, CALCOCO1, BMAL2, PANO1,
DNAAF9, PPP1R42, YIF1B, KCNA1, ZSWIM6, NUDCD3, MAP3K15, ZNF507, CRYZL1, SLC4A5, IRAK2, OMA1, GPANK1, CIMAP1B, IFT81, H3C1, DCTN5, PRKCI, ARHGEF9, ACP2, TBK1, NEMF, PBX2, AHDC1, LSM1,
CCL25, MID1IP1, ZNF587B, SCAF8, TNFAIP2, KIAA2012, TLR3, FBXO15, CCL15, NMD3, SFTA2, PRELID3A, BLCAP, MMRN1, VAMP4, DYNLT2, LCOR, GLYCTK, HOXB6, METTL25B, RAB27B, RAET1L, CARS1, ZNF843, MORN1,
SASS6, ADAMTS5, TCAF1, TBL1XR1, EID2, ABCB8, LDB3, LRGUK, CYP46A1, SUSD6, CNTN5, UBAP2, PCMTD1, NDUFV3, ZNF324, SLC10A4, DNAJB12, DTX1, PDE1B, TMEM196, NCK1, POLA2, KRT86, ZBTB14, PGM1,
LAMA1, CALR, SKA1, RFNG, IFT56, TRMT112, RABGGTB, FBLN2, PPL, DNALI1, TMEM200B, HSPB9, GBA2, CLSTN2, OTC, PTGER2, HMMR, BICC1, CYP4V2, CRPPA, RPS26, ERVK3-1, TFB1M, MVK, CPEB4,
ZFTA, ATP11B, SYNPO, CHURC1, TIMM8A, KBTBD2, TAF15, SACM1L, HSD3B7, IGHMBP2, DNAJC25-GNG10, RIPOR1, SHANK2, TBC1D17, RAB6D, CREB5, BNIP3L, AMBRA1, RNF138, SLC39A7, VILL, SNX19, DCHS2, LRRC23, ECHDC2,
SLC25A4, TRAV3, ROCK2, IER3, GRM7, NLGN1, TRIM47, RPL8, PFKP, MCM4, FNDC10, CCNQ, TENM2, SNRPC, ANGEL1, B3GALT5, AKAP5, PLEKHA6, FOS, COASY, FMNL3, KLHDC2, HHAT, ROBO4, PLAGL2,
EMC4, TMEM267, PLPP7, OAZ2, CTU1, GHITM, VPS33A, ZNF579, RHOT2, LRRC17, PAICS, MPZL3, KIF21A, TMEM154, JAKMIP2, METAP2, PEBP1, PDE10A, TXNDC17, NFE2L2, TATDN1, CDK4, RAB30, MALL, ANKIB1,
PPRC1, MGST1, STEAP3, CFAP221, ZNF704, DLX1, DYNLT2B, CLBA1, RAD1, FSTL4, RUNDC1, RFC2, FZD4, C19orf53, LYSET, NUFIP2, GINS2, TECPR1, TMPO, TMEM114, NXNL2, ATP11C, TTC21A, NANOS1, C20orf203,
SHH, EID3, POMC, ZC4H2, RASAL3, ABAT, CISH, HSD17B10, SLC27A6, CNOT3, FAM114A1, HAPLN1, CXADR, PLPPR2, BST1, CNTFR, CLDN1, ARMCX2, ZNF780B, RNASEH2C, SNX12, MAP3K3, TBC1D30, MCRS1, TARS2,
ENOX1, PIK3R5, SUSD4, MANBAL, TRAJ35, SPSB3, PBRM1, TEX264, MTG1, DNAI7, DCAF6, PPP4R1, CADPS2, CERS2, HBP1, DYNC1LI1, SLX4IP, POLG2, GNAZ, MARK2, IL3RA, YWHAQ, MCAM, TSPAN31, ELP1,
POU2F2, FXR1, KRABD4, MCMBP, PDE4C, TNFRSF11A, GPD2, NUCKS1, CFAP43, SLIT1, PPIA, PCLAF, LDLRAD4, FYCO1, COG2, C1orf232, ARL5A, AMMECR1L, CHD4, ISL2, PLEKHH3, DCAF7, CELF1, MUTYH, S100A11,
GRAMD1C, ZBED4, CDKL2, MEPCE, HOXB2, IMMT, DYNC1I2, ZNF664, GBP1, CFAP46, GLE1, APOF, SLC28A3, ELAVL4, RNF44, SPIN1, SORBS1, IRX1, CCDC63, TRAJ53, OGA, FZD10, GGA3, VWA5B1, TLCD3A,
DNAL4, SMCO4, PTPN3, RBM24, ARMCX4, ZNF114, PSRC1, MOK, PLCB4, SUGP2, BRD4, POP5, ARMCX6, SZRD1, ZNF559, AP1B1, COQ2, ELOVL4, C1orf122, ZNF382, AP2A2, CGAS, CSMD3, RTF1, INSR,
TSEN2, ACRBP, EGR1, COPB1, TMEM144, SMIM39, UBE2B, EEF1AKMT4-ECE2, CLMB, FGF5, GPAT4, MYDGF, HTR1E, FARSB, LARGE2, RBM17, ARID5A, ENTREP1, C16orf54, EPHX4, PMPCA, SPIDR, MED19, LTBP4, CORO1B,
RIPOR3, MAP3K13, P3H2, NGEF, SIM2, DAGLA, PEX11G, ALG14, SMURF2, TASP1, SRRM3, LPAR6, KCNT2, RAB38, ENDOD1, SLC41A2, ABHD12, FCER2, PRKD3, RFX7, DMKN, ZNF57, ESCO1, GPR143, PAFAH2,
RBBP7, TRAJ45, RTN2, ATG12, PCDHGC5, SPEF2, CHMP7, ILF2, ODF2L, FOXD1, DOP1A, SCNN1A, SCN7A, POLR3F, CASZ1, PEG10, PKIG, RPL19, ARFIP1, TENT2, NBEAL1, HGSNAT, PPP1R26, PAX3, TAF12,
MDFIC, DCAKD, SLC35E1, IMP4, ACADS, ZMIZ2, DAPP1, C17orf113, CFAP52, ZNF234, BMAL1, APOA2, ALKBH7, TEX14, HAUS6, SLC24A1, BATF, HBEGF, PPIL6, NAA80, PATL1, ZNF487, STKLD1, DYRK1A, PON1,
TMX1, KLHL20, MCEMP1, EEF1E1-BLOC1S5, NAA35, EFCAB11, ADRA1D, LAMTOR4, ZFP90, ARSA, TRPV4, FAU, SIGIRR, KIAA0319L, PABIR3, CPSF2, EHHADH, NAP1L2, MEF2D, SKIC2, DUSP8, DMAP1, ALKBH4, BSX, NEFH,
GKAP1, PRPS2, ALDH3A2, GADD45G, PROSER2, ZFR2, HNF4A, POLH, PIGV, DNAAF5, LSM10, GHDC, C18orf21, SCNM1, CIB4, APMAP, ERMARD, ANAPC5, ZBED5, GNB2, OAZ1, ANAPC2, PGBD2, MINDY3, ECM1,
EFHB, UBA7, HES3, DHPS, OOEP, WDCP, ZDBF2, SPTA1, MFSD2A, JAML, RC3H2, GPLD1, CSNK1D, S100A9, KIAA0753, TBC1D8B, FBXL18, TMEM244, SUSD1, GPBP1, CABP7, TFRC, CTTNBP2NL, BTBD1, MTPN,
TBX6, SCN4B, ARHGAP1, TMEM250, DOK2, PAG1, GMNN, AKNA, FOLR1, EXTL2, MAP4K3, TMEM214, TMEM132E, EPSTI1, TPRX1, KMT2E, CFHR4, TBXAS1, NR0B2, ACSL5, KDM4A, RTF2, REEP3, TP53I3, ADGRE3,
KCNA5, SLC25A39, ITGB3BP, PAPLN, DIS3L2, ADGRA3, ATP6V0D1, EDC4, ABCA10, RAD17, LAMC2, ZFP69, ZNF878, NPC1L1, MCM10, RPS6KB2, DNAJB14, CFAP298-TCP10L, AHCTF1, UNC45A, FASTKD4, THOC2, HLF, ATPAF1, MSRB3,
TGIF1, SNRPD3, CHAC1, ALS2, BECN1, TMEM183A, SAR1A, GALNT17, OSR2, SLC39A14, EMC9, TDRD3, MSRB1, GPKOW, GIPR, TSLIG3B, IFI6, EIF2AK4, ESAM, FOXA1, AKR1C2, KLK13, ZNF581, TMEM278, RETREG1,
UBLCP1, ABHD14A, C5orf63, EFHC1, ANLN, APBB1, ZC3HC1, FAM162A, MLXIPL, SYT4, TMEM119, COXFA4L3, ABCG8, SPMIP8, GOLGA7, ANKRD13D, ZNF639, INTS2, WDR37, MRTFB, SAMD12, CDK2AP1, DDX55, EVL, ETV5,
SLC46A3, KAT5, MZT2A, DAW1, UBAC1, KCNA3, MTA1, ZNF471, SLC22A23, NPTX2, CASS4, IL17RA, ARRDC3, CCL22, GPR15LG, TRIM28, YLPM1, CIBAR1, EIF3G, PCDHGC4, EMILIN3, NAA20, DNHD1, RNF146, RBM22,
TUBB4A, POFUT3, ZP3, PIBF1, SPIN2A, S100P, GNAQ, KIN, DMRTA2, SEC62, FBXO8, SOX13, ARPC5, CMTM3, TSPAN17, MFAP1, HMGB1, RDH13, JPT1, ZNF837, GSC, ARMC2, HSD17B4, GSPT2, RPL13,
STUB1, SPP1, TRIOBP, ALG2, NEU1, ATF7IP, VAX2, SPMIP4, HES4, MAPK8IP2, TIMM8B, B3GAT3, ACVR2B, NECTIN4, HSPA4L, HNRNPR, ATP2C2, SLK, YTHDC2, PRDX1, RBL2, USP35, PRKCZ, RSRC1, PEX16,
PLPP6, ECD, TCEAL9, PLA1A, SAMD3, HJV, CCER2, EPHB1, SRBD1, UAP1, NFRKB, CHCHD4, ZNF485, F7, HNRNPAB, ORAI2, HSD11B2, TRUB2, C9, CHTF8, LSM8, ARHGEF12, MYRIP, KIAA1586, ZNF614,
UPF3A, FREM2, LIMS1, MITF, LINC02961, HEATR5B, MPHOSPH8, CHSY1, RIBC1, RPS10, ZFYVE28, AGAP3, MCIDAS, PROM1, BRINP3, CYP4F11, G6PC1, CNKSR2, HTATSF1, VPS13D, MX1, METTL25, MAPT, DPP7, AGAP2,
VWA7, CRLS1, FUNDC1, ZNF408, HGD, UBL4A, DCUN1D2, FXYD6, LRRC8E, KIAA1549L, RBM39, SLC9A1, ETV4, SCN8A, PLEK2, IL15RA, CFAP95, HERC1, ZBTB33, TBP, APLN, DUSP19, NUTM1, SLC7A7, DOCK3,
SIDT2, CNTLN, SKIDA1, CCL3, DDIT4, MARVELD1, APOC4, STK32B, SLC35F2, MEAK7, STAT4, LEPROTL1, TCEAL1, YARS2, CLK1, RNF220, SMPDL3B, NR0B1, STRN, RBIS, KANSL3, TEF, RASD2, MAML1, TMIE,
GGT1, KIF4A, FAM53A, CCDC191, CITED4, TMEM86A, OTUD5, DCUN1D5, IGKJ2, DEXI, EVI5L, MIPEP, KDM4B, MGAT4A, WDR45B, AQP11, SH3PXD2B, DISP2, MSMO1, IGDCC3, IGSF1, FAM47E, FAM81A, ERLIN1, ZNF555,
NDUFA1, ELOVL7, CENPC, ACVR1B, SNTB1, ANK1, JUND, MAGED2, TTLL12, APOE, METRNL, PACS2, HSD17B11, PGBD4, OGFOD2, ANKRD13A, C1orf35, NUP160, THRA, CDK19, SPDL1, LRRC59, CPEB3, HCCS, ARHGEF39,
ATP5PO, GLIS1, PITRM1, PRICKLE2, RASSF8, SLC35G2, TMEM178A, PPCS, NPHP1, MADD, ATOSB, NR1D1, TRANK1, TERF2, CHST10, GTF2E2, CLDN16, MED15, DSN1, ZNF624, PPP1R35, CALM1, ACY3, DCUN1D4, GPR148,
RTTN, GSS, RGL3, HS6ST1, DDX21, SLX4, WDR17, UHMK1, NT5C3A, TMEM79, SNRK, CCDC184, RUVBL1, GPT, CBY1, TIPARP, PMVK, SDC4, DDX51, LPAR2, ZNF438, RARS2, CYLD, GMDS, SPINDOC,
TOR4A, PLRG1, MSANTD3, ERCC6, ADGRE2, FMC1, PPP4R3B, C10orf143, OSTF1, ATP1A4, RBM41, SLC35D2, SERINC4, TNFRSF13B, ATP23, ZNF551, TRAF3, NSUN3, NPY1R, ACO1, PCED1B, DNAAF11, EGF, SH3BP5L, SUGT1,
HLA-B, ST3GAL1, ATRN, IHH, ACTA1, BICRA, SULF1, CNTNAP5, MAML3, MAPRE3, NT5C2, TEDC2, UBA3, MCRIP1, PALLD, TFAP4, COQ4, THRSP, HSPB8, STRIP2, RNF223, PALD1, ZNF536, CAPRIN2, LRRC4,
SF1, TMEM72, OSCAR, RBM28, SETD3, IGHV3-21, XBP1, KRABD2, RNPEPL1, RILPL1, VWA5B2, MEIS2, TXNRD2, CTR9, FUCA2, SLC41A3, CAPZA1, CAST, VIPR1, NEMP2, GRHL1, ETF1, ABCC10, RAB42, ADAMTSL3,
SLC20A2, TIMCC, RNF114, NME9, PPTC7, BEND6, FOXA2, MARCHF8, RNFT1, COX15, ZNF418, ELF4, MIEF1, TNFRSF10C, TSC22D2, REXO1, DIPK1A, TGFB2, UNC80, PAM16, ENTPD4, RAP2A, MAP1LC3C, SLC9D1, RNF157,
MIER1, PABPC4, SNX22, EPM2A, MYO10, CDH8, UBXN11, HTR1A, RPS29, BAP1, PLIN2, COIL, NOP53, MCM2, SMIM24, HBS1L, SCARF2, ABCE1, ZFP62, PIGG, SAMTOR, COBLL1, KCNE5, PRKG2, PRMT5,
COX19, UBE2S, PAQR5, LSM11, PGF, ZNF714, SRRM5, B9D1, MYO5B, FASTKD2, CCND3, SLIRP-OT1, LTBR, TAS1R1, TSN, ALKBH2, MRPS16, CEP97, VGLL3, ISCU, AMER1, PHB2, EPS15L1, MEGF6, AKAP1,
UBIAD1, USP22, NSFL1C, CYTH1, TRMT5, MYO3A, PUS10, KPNA5, NBN, CSNK2A1, PDK3, CLCN4, PFKFB4, SMIM14, SRR, CSTB, SLC12A5, CERKL, IGKC, ADGRD2, SMAGP, ZSCAN22, STX16-NPEPL1, NEXN, SLC39A6,
PLVAP, SNAP47, ISOC2, CAPNS1, PDLIM2, KLF13, MAP9, AKAP10, ZIM2, TLDC2, AREL1, CCDC57, CRHR1, DTWD1, PRRC1, UTP6, LDB1, TSLIG3C, MANBA, HSBP1L1, CPE, USP48, SOWAHA, SYNE2, CREB1,
IL10RA, NAF1, ZNF385D, KCTD6, HPX, ACACB, FERD3L, PPP1R9B, SSX2IP, IZUMO4, VGLL4, STARD9, TOM1L2, PCDHGB2, GLRB, S100A16, MRPS12, ZNF638, XPO1, ZNF264, BLOC1S2, CHD7, TBC1D14, ZNF235, PDE11A,
PRKAB1, AP5M1, COL25A1, RPS11, TFAP2E, SAP18, SLC25A18, MPPED2, PFDN1, MCTP2, STON2, MAP4, ZMAT3, BORCS5, EPB41, NAA38, EED, EIF3K, SYNJ2BP, EIF4G1, KIF12, ACOX3, ETFRF1, DNAAF8, TRNT1,
UTY, TAF4B, UBE2Q2, TRAJ49, ADAM22, POU6F1, UBTD2, MRPL54, KLHL32, SPACA5, MTPAP, IL18R1, CACNG7, ERI2, ITPRIP, PAPOLA, RASAL2, DCP2, MUC17, ARPC4, SNRNP40, ARMC5, CPSF4, EGLN3, ANXA3,
SCYL2, MRPL36, MIMS1, NRIP3, PPP2R2D, PPM1M, NFATC2IP, ZNF669, MBTD1, MRPL41, ZNF552, ZNF684, PRPF3, NUDT16, SEMA3C, ASB7, BTK, UBE2Q1, PTDSS2, CPXM1, SMARCE1, NDUFS7, MKNK1, PKD1L2, STAT5B,
UBE3D, GAL3ST1, MVD, SREBF2, TNF, ZNF347, LMTK2, RSAD1, TNS4, GIT1, ADARB1, TP53I11, LYRM1, MYRFL, TMEM151B, ANTKMT, RAB9A, CFAP161, CTIF, TRPV3, KPNA3, ASPM, NDUFS5, CDH20, NADSYN1,
TMEFF1, HOXC5, ERICH6B, NIPSNAP3A, GPN2, FTCDNL1, PARP12, ETNPPL, ALDH1A1, SMIM19, ZNF572, SLC35A3, HDGFL2, PFKM, SLC25A16, ST6GALNAC4, PSMB7, ATP13A2, DGKQ, EFNA4, NAT16, UBE2E1, AKR1C1, YARS1, ATXN1L,
SCRN2, CYP4X1, UIMC1, CCAR2, MTCL3, ALDH1L2, NIPAL3, GPR35, MTHFSD, SRCIN1, IBA57, TUBB6, SLC25A24, KPNA2, PCDHGA3, ILK, ALOXE3, ARPC1B, BANF1, RING1, NELFE, SLC2A4RG, JRKL, GFY, LIN7B,
SLC25A19, BMP7, EXOSC10, ALDH18A1, RPN2, SEC14L3, NDRG2, MVP, MRPS30, ISL1, TRIP11, ADRA1A, TYW1B, PRSS46P, DLGAP5, PITPNC1, HELQ, B4GALNT3, TBX2, N4BP2, TRAP1, CD151, RAB35, LCMT2, HUS1,
MTCL2, TVP23B, EEF2, NPW, UBE2R2, C10orf90, BAP18, PRMT6, AOC3, RAB26, CLVS2, MCM9, KLHL27, PITX1, PDCD6IP, SNX15, KIZ, UBXN2A, IL1A, KMT5C, GAS2L3, DUSP10, IL32, SRCAP, HK2,
TPST1, TTLL4, KRIT1, H2BC4, DDI2, NLRC3, HCN1, SPSB1, RAB3A, TET1, HM13, JKAMP, NOTUM, REPIN1, ROR2, KBTBD7, UGT3A1, MCM7, DDX20, APRT, ZNF436, HENMT1, DNAH1, TSR1, GRAMD2B,
GRXCR2, GPD1L, ARIH2, GHRHR, RAN, GLYATL2, ADAP2, VWCE, TCF7L1, CARD11, SPMIP5, TBL1Y, ADGRL4, SKIL, ATP5F1C, SACK1H, PIAS4, LGMN, NBL1, RPUSD3, C2orf72, CDKN1C, GPCPD1, SIPA1, RUNX1T1,
DTD2, TMEM223, CSKMT, CDIP1, WDR31, RGL2, OXSR1, LST1, MCFD2, FERMT3, TRIM13, RBBP9, IDE, NINJ1, HMGN4, TRMT1L, SBF1, MORC4, BEX1, ATXN3, CRIP2, AGT, IRF1, GLCCI1, H2BC17,
RANGRF, ST6GALNAC5, TOMM5, SYNCRIP, ZNF592, SEC23IP, INTS5, FAM117A, MKNK2, APOB, AP3B2, EXOC5, TCF7L2, VRK3, CEP89, KCNMA1, NAA16, GNL3L, CA11, HSPA1B, VRK1, GRK4, FTO, CACNA1B, SLC9A9
